# blepharophimosis, ptosis, and epicanthus inversus syndrome

Organism: Homo sapiens
Source: Alliance of Genome Resources disease annotations
Evidence codes: IAGP association of genotype and phenotype; IEA electronic annotation

A syndrome characterized by blepharophimosis, ptosis, epicanthus inversus, and telecanthus with (type I) or without (premature ovarian failure) that has material basis in heterozygous or rarely homozygous mutation in the FOXL2 gene on chromosome 3q22.3.

Associated genes (1):
- FOXL2 (forkhead box L2): implicated via orthology, IEA based on Foxl2 (Mmu) | implicated, IAGP PMID:11175783; IAGP

Identifier: DOID:14778
Synonyms: blepharophimosis, ptosis, and epicanthus inversus; blepharophimosis-ptosis-epicanthus inversus syndrome; blepharophimosis syndrome; BPES
Parent terms: is a autosomal genetic disease; is a blepharophimosis; is a Duane retraction syndrome; is a Urogenital Abnormalities; is a Skin Abnormalities
